Organism: Homo sapiens
Source: miEAA, miRPathDB Reactome mature

microRNAs (10):
hsa-miR-23b-3p, hsa-miR-1825, hsa-miR-29a-3p, hsa-miR-660-5p, hsa-miR-200c-3p, hsa-miR-376a-3p, hsa-miR-4446-3p, hsa-miR-24-3p, hsa-miR-223-3p, hsa-miR-203a-3p

microRNA set: G2 Phase
